Phenotype: Elevated circulating glutathione concentration
Species: Homo sapiens
Database: Human Phenotype Ontology gene annotations
Description: An abnormally increased level of glutathione in the blood circulation.
Identifier: HP:0034456
Synonyms: Glutathione high in blood
Parent terms: is a Abnormal circulating non-proteinogenic amino acid concentration

Genes with this phenotype in their diseases (1):
- GGT1 (gamma-glutamyltransferase 1): Gamma-glutamyl transpeptidase deficiency (ORPHA:33573, very frequent)
